Organism: Homo sapiens
Source: ChEA3 tissue library, liver
Content: genes co-expressed with the factor in samples of this tissue

Co-expressed genes (300):
TPT1P8, AC012066.1, RPL23AP29, RP11-107C10.1, ALDH7A1P2, TAS2R39, IFNWP15, RPS20P1, PPATP1, AC013410.1, MTHFD2P6, RP11-50B3.1, CTD-2535L24.2, RP11-546M4.1, THAP12P4, GTF3AP5, RP4-669B10.6, NIP7P2, DDX3P2, RP11-109M19.4, RP11-174O3.4, CTA-313A17.2, PMFBP1, RP11-307E17.9, RP11-759A9.2,
AC007386.3, CTAGE12P, SPCS2P3, RP11-159H10.1, AC073150.6, VDAC1P13, AC138645.2, AC006960.5, AC017028.1, OR1L6, CCT7P2, RPL23AP35, RP11-731D1.3, ATP5PDP2, MTCO1P30, RP11-393N21.1, RP11-263I1.1, PPP2R2DP1, CTBP2P7, HYDIN2, RP11-520B13.8, AC018442.1, AC003006.7, RPL6P2, UGT1A12P,
PARD3B, RPS6P22, AC007041.2, RP11-109L13.5, SPDYE4, CTC-559E9.9, SETP21, OR2AE1, BNIP3P27, AC009303.3, NT5C1B-RDH14, RSPH6A, OR5AW1P, HMGN1P28, TPM3P7, HMGN1P12, RP5-972B16.2, RIMKLBP1, AC009948.7, RPL23AP90, RP11-374M1.10, RP11-74E24.2, MORF4L1P5, ERICH3, ENPP7P14,
RPL7P14, PHB1P6, CTD-2027I19.2, RPS3P7, AC073109.2, AC006355.3, TMEM252, SDHDP2, CTC-398G3.6, RP11-525G12.1, AC017079.3, RPL5P16, RP11-241F15.5, MTCO1P31, RP11-614F17.1, AC004945.1, RP11-142I2.1, RPL5P14, SPATA31D5P, RP3-400B16.2, AC104058.1, SEPTIN10P1, RPL5P7, GAPDHP47, PSMC1P9,
RP11-844P9.4, RPL12P10, CTC-471F3.5, RP11-290L7.3, MTCO1P1, RP1-96H9.5, POLHP1, RP13-254B10.1, RP11-792A8.1, YBX1P8, ATP5MC1P3, GS1-124K5.9, RBM33, NPM1P40, AC109829.1, IFNNP, HMGA1P8, NANOGP4, RP4-733B9.1, SRP68P1, GTF2IP14, KATNBL1P6, AC018892.9, SPATA31H1, RP11-433P17.1,
COX5BP3, HNRNPA1P53, BAZ2B, ZSCAN5B, CTB-79E8.3, MTRNR2L7, OVOL3, LL0XNC01-39B3.1, RP11-674I16.1, MTND6P15, RPL35P3, AC064836.3, OR2A2, FIGN, AC004854.5, RP11-645C24.6, AC016831.6, AC013410.2, PTMAP1, KCTD9P5, GCSHP4, AC005488.11, RP11-995C19.2, RP11-798G7.4, CNN2P6,
CLDN24, GJA1P1, RP11-443F16.1, VN1R80P, SEPTIN14P8, VTI1BP2, AC009961.5, RP11-30B1.1, RP11-12A20.10, RP11-144C15.1, HMGB1P16, RP11-1319K7.1, RP11-195E2.2, GS1-124K5.2, RP11-144C15.2, CTC-563A5.4, CTD-3199J23.6, MSTN, MKRN5P, RPS3AP29, OR52D1, RP11-346C16.2, EEF1A1P5, ANKRD18CP, NFAT5,
RP5-1147A1.1, RP11-298C3.2, PRAMEF19, AC004980.10, SERPINI2, AC019097.7, CICP22, AC008069.2, ENPP7P12, PEG3, PDCL3P5, XXYAC-YM21GA2.1, CEP170P1, RP11-374M1.11, RELN, SMARCE1P6, RP11-501C14.7, XXBAC-BPG32J3.22, UTRN, RBM22P4, CCDC172, CTD-2007H13.1, DYNLT3P2, SETP12, RP11-1084J3.3,
RP11-666O2.5, SMARCE1P1, RP11-274B21.4, ATP6V0E1P1, AC009977.1, RP11-102M11.1, SNX29P1, CATSPERT, AC005776.1, RPL21P28, RP11-777B9.5, HYDIN, CTD-2553L13.7, RPL23AP32, AC091633.2, UGT1A13P, GPS2P1, SIAE, NKD1, AC004076.9, RP11-864G5.1, RP11-153M7.1, CTD-2138O14.1, RP11-265B8.5, RP11-83A24.1,
NPM1P13, SKINT1L, MCCD1P1, RP11-47I22.4, OR2S1P, TUBB4BP2, ARL13A, NCAPGP1, RP11-101E5.7, RP5-1147A1.2, C3orf22, AC127070.1, RP11-476C8.2, CRHR2, MAML3, RP11-198M15.1, C4orf17, HMGB1P41, AC073063.10, MTRNR2L5, RP11-174N3.4, RP11-50D9.4, FAM194C, TSGA10, COBLL1,
VPS54, RP11-536C10.3, PRELID2P1, RP11-159F24.2, ROCK2, ZIM2, CACNB4, RP4-595K12.2, AC008065.1, BTF3L4P1, GARIN1B, MTND6P19, RP11-329J18.4, AC074141.1, CTB-54O9.9, NTAN1P2, CTD-2060C23.1, MAP4K4, AC093850.1, PMS2P5, PGM5P2, UBN2, FXNP2, BNIP3P40, GOLGA2P9,
RP11-468H14.1, RP4-612B18.3, EIF4HP1, RP11-235E17.2, HRC, BRAF, KB-1396H2.2, RBMX2P3, GUSBP9, VWA3A, ZNF577, INO80D, DNAI2, OR5B21, NKX2-5, PGAP1, OR7E117P, NLRP14, CTD-2015B23.2, AKAP9, CHCHD4P3, ZNF507, SH3D19, TTC23L, KCNU1

Transcription factor: ZNF705D (zinc finger protein 705D)
